asthma, nasal polyps, and aspirin intolerance
Xenopus laevis, Alliance of Genome Resources disease annotations

A respiratory system disease characterized by asthma, aspirin-induced bronchoconstriction, and nasal polyps.

Identifier: DOID:0111579
Synonyms: ASA Triad
Parent terms: is a aspirin-induced respiratory disease; is a Nasal Polyps
Evidence codes: IEA electronic annotation

Associated genes (6):
- ptger2.S (prostaglandin E receptor 2 S homeolog): implicated via orthology, IEA based on PTGER2 (Hsa)
- tbx21.L (T-box 21 L homeolog): implicated via orthology, IEA based on TBX21 (Hsa)
- tbx21.S (T-box 21 S homeolog): implicated via orthology, IEA based on TBX21 (Hsa)
- nos2.L (nitric oxide synthase 2 L homeolog): marker via orthology, IEA based on NOS2 (Hsa)
- ptger2.L (prostaglandin E receptor 2 L homeolog): implicated via orthology, IEA based on PTGER2 (Hsa)
- nos2.S (nitric oxide synthase 2 S homeolog): marker via orthology, IEA based on NOS2 (Hsa)
